Organism: Homo sapiens
Source: Enrichr library Rare Diseases AutoRIF Gene Lists
Set type: genes associated with a disease
Resource: https://amp.pharm.mssm.edu/geneshot/

Genes (113):
AFP, ALB, ANG, APC, ARC, ARG1, BAD, BAX, C2, C3, CAD, CASP3, CCL11, CCL2, CCL3, CCL5, CCN2, CCR5, CCS, CD14, CD19, CD1D, CD28, CD4, CD40,
CD44, CD68, CD69, CD80, CD86, CEACAM5, CHAD, CIC, COIL, CRP, CXCL1, DAO, F2, F3, FAS, FH, FOXP3, FRY, FST, GAL, GAN, GAPDH, GATA3, GLA, GPI,
HP, ICAM1, ICOS, IFNG, IL10, IL13, IL17A, IL17C, IL33, IL4, IL6, INHA, ITCH, KIT, KY, LGALS3, LOX, MAK, MARS1, MIF, MIP, MLN, MMP9, MSC, MSN,
MYD88, NOS2, NTS, PAH, PALM, PARVA, PCNA, PDF, PERP, PGP, POLE, POR, PRX, PTGS2, RAN, REN, RHO, SACS, SMAD2, SMAD3, SMAD4, SMAD7, SMS, SRI, STAR,
STAT3, STAT6, STH, TANK, TG, TGFB1, TIMP1, TLR2, TLR4, TNF, TP53, TPM3, VIP

Gene set: Distomatosis
